Organism: Homo sapiens
Source: Harmonizome dataset GO Biological Process Annotations 2025
Set type: biological process
Association: gene-biological process associations from curated gene annotations
Measurement: association by literature curation

Genes (25):
BASP1, BMP7, CITED1, CTSH, FGF10, FGF8, FOXD1, GDF6, GDNF, NF1, NIPBL, OSR1, OSR2, PAX2, PAX8, PKD1, PRKD2, PTCH1, ROBO2, SHH, SIX1, SIX4, SOX17, WNT7B, WT1

Gene set: metanephros development
The process whose specific outcome is the progression of the metanephros over time, from its formation to the mature structure. In mammals, the metanephros is the excretory organ of the fetus, which develops into the mature kidney and is formed from the rear portion of the nephrogenic cord. The metanephros is an endocrine and metabolic organ that filters the blood and excretes the end products of body metabolism in the form of urine. (Gene Ontology, GO_0001656)
Link: http://amigo.geneontology.org/amigo/term/GO:0001656
